decreased platelet cell number
Mus musculus (genes given as human orthologs), Harmonizome dataset MPO Gene-Phenotype Associations

Link: http://www.informatics.jax.org/searches/Phat.cgi?id=MP:0003179
Set type: phenotype
Association: gene-phenotype associations from phenotyping studies of knockout mice
Measurement: association by various assays depending on phenotype

Genes (119):
- INPP5D (inositol polyphosphate-5-phosphatase D)
- ABCG5 (ATP binding cassette subfamily G member 5)
- RAD50 (RAD50 double strand break repair protein)
- TP53 (tumor protein p53)
- AGL (amylo-alpha-1,6-glucosidase and 4-alpha-glucanotransferase)
- PTTG1 (PTTG1 regulator of sister chromatid separation, securin)
- SERPINB2 (serpin family B member 2)
- PRF1 (perforin 1)
- OSMR (oncostatin M receptor)
- LYN (LYN proto-oncogene, Src family tyrosine kinase)
- DTNBP1 (dystrobrevin binding protein 1)
- ERG (ETS transcription factor ERG)
- GIMAP1-GIMAP5 (GIMAP1-GIMAP5 readthrough)
- ADAMTS13 (ADAM metallopeptidase with thrombospondin type 1 motif 13)
- MEIS1 (Meis homeobox 1)
- LYL1 (LYL1 basic helix-loop-helix family member)
- MECOM (MDS1 and EVI1 complex locus)
- JAK1 (Janus kinase 1)
- NCOA3 (nuclear receptor coactivator 3)
- TOM1L2 (target of myb1 like 2 membrane trafficking protein)
- PLEK (pleckstrin)
- CD47 (CD47 molecule)
- BCL2L11 (BCL2 like 11)
- RPL27A (ribosomal protein L27a)
- TSPAN33 (tetraspanin 33)
- LIF (LIF interleukin 6 family cytokine)
- LAMC3 (laminin subunit gamma 3)
- LMO2 (LIM domain only 2)
- NFE2L2 (NFE2 like bZIP transcription factor 2)
- MPL (MPL proto-oncogene, thrombopoietin receptor)
- GATA1 (GATA binding protein 1)
- PDGFB (platelet derived growth factor subunit B)
- PSPH (phosphoserine phosphatase)
- SPSB2 (splA/ryanodine receptor domain and SOCS box containing 2)
- SOCS1 (suppressor of cytokine signaling 1)
- ITGAL (integrin subunit alpha L)
- ENTPD1 (ectonucleoside triphosphate diphosphohydrolase 1)
- UNC13D (unc-13 homolog D)
- ARID4A (AT-rich interaction domain 4A)
- ARRB2 (arrestin beta 2)
- ZFPM1 (zinc finger protein, FOG family member 1)
- C1GALT1 (core 1 synthase, glycoprotein-N-acetylgalactosamine 3-beta-galactosyltransferase 1)
- USP38 (ubiquitin specific peptidase 38)
- MFAP2 (microfibril associated protein 2)
- LCN2 (lipocalin 2)
- STIM1 (stromal interaction molecule 1)
- TUBB1 (tubulin beta 1 class VI)
- CLEC1B (C-type lectin domain family 1 member B)
- SLC4A1 (solute carrier family 4 member 1 (Diego blood group))
- IL6ST (interleukin 6 cytokine family signal transducer)
- SIRPA (signal regulatory protein alpha)
- ZFP36L2 (ZFP36 like 2 zinc finger CCCH-type)
- FOXP3 (forkhead box P3)
- RAB27A (RAB27A, member RAS oncogene family)
- PRKDC (protein kinase, DNA-activated, catalytic subunit)
- PHTF2 (putative homeodomain transcription factor 2)
- GHRHR (growth hormone releasing hormone receptor)
- GP1BA (glycoprotein Ib platelet subunit alpha)
- OXR1 (oxidation resistance 1)
- PITX3 (paired like homeodomain 3)
- BCL2L1 (BCL2 like 1)
- GP1BB (glycoprotein Ib platelet subunit beta)
- RABGGTA (Rab geranylgeranyltransferase subunit alpha)
- ID1 (inhibitor of DNA binding 1)
- THPO (thrombopoietin)
- CRLF3 (cytokine receptor like factor 3)
- EGR1 (early growth response 1)
- MTUS1 (microtubule associated scaffold protein 1)
- APOE (apolipoprotein E)
- ASPM (assembly factor for spindle microtubules)
- PGM3 (phosphoglucomutase 3)
- MYH9 (myosin heavy chain 9)
- BBS5 (Bardet-Biedl syndrome 5)
- MPIG6B (megakaryocyte and platelet inhibitory receptor G6b)
- TWSG1 (twisted gastrulation BMP signaling modulator 1)
- STX11 (syntaxin 11)
- ITGA2B (integrin subunit alpha 2b)
- RC3H1 (ring finger and CCCH-type domains 1)
- PROCR (protein C receptor)
- WAS (WASP actin nucleation promoting factor)
- KPNA1 (karyopherin subunit alpha 1)
- CBFB (core-binding factor subunit beta)
- ASXL1 (ASXL transcriptional regulator 1)
- FANCC (FA complementation group C)
- TET2 (tet methylcytosine dioxygenase 2)
- NFE2 (nuclear factor, erythroid 2)
- SMAP1 (small ArfGAP 1)
- ABCA1 (ATP binding cassette subfamily A member 1)
- MAFG (MAF bZIP transcription factor G)
- KMT2A (lysine methyltransferase 2A)
- UNC93B1 (unc-93B1 regulator of TLR signaling)
- KISS1R (KISS1 receptor)
- MLLT3 (MLLT3 super elongation complex subunit)
- USP18 (ubiquitin specific peptidase 18)
- ELMOD1 (ELMO domain containing 1)
- ST3GAL4 (ST3 beta-galactoside alpha-2,3-sialyltransferase 4)
- HYAL2 (hyaluronidase 2)
- GALC (galactosylceramidase)
- FANCA (FA complementation group A)
- KMT2E (lysine methyltransferase 2E (inactive))
- NBEAL2 (neurobeachin like 2)
- WDR1 (WD repeat domain 1)
- ACSL4 (acyl-CoA synthetase long chain family member 4)
- FYB1 (FYN binding protein 1)
- TREML1 (triggering receptor expressed on myeloid cells like 1)
- RUNX1 (RUNX family transcription factor 1)
- SNAI2 (snail family transcriptional repressor 2)
- RASA3 (RAS p21 protein activator 3)
- RHOF (ras homolog family member F, filopodia associated)
- PROS1 (protein S)
- DKC1 (dyskerin pseudouridine synthase 1)
- FBXO11 (F-box protein 11)
- PDGFRB (platelet derived growth factor receptor beta)
- GP9 (glycoprotein IX platelet)
- CDKN1C (cyclin dependent kinase inhibitor 1C)
- SLC38A10 (solute carrier family 38 member 10)
- CTSG (cathepsin G)
- AIF1 (allograft inflammatory factor 1)
- SLX4 (SLX4 structure-specific endonuclease subunit)
